# Myogenic cell, Soft palate

Organism: Mus musculus
Source: CellMarker 2.0
Tissue: Soft palate
Condition: normal

Marker genes (2):
- Myf5 (myogenic factor 5): experiment (PMID 33482080)
- Myod1 (myogenic differentiation 1): experiment (PMID 33482080)

Cell Ontology: CL:0008020
Papers: Runx2-Twist1 interaction coordinates cranial neural crest guidance of soft palate myogenesis. eLife 2021 (PMID 33482080)
